Gene class: Elevated expression in Spermatogenic cell types (cell type group) (part 5 of 6)
Species: Homo sapiens
Database: Human Protein Atlas

Genes, continued:
- PPP6R1: (cell type enriched, 236.7 nCPM)
- PRAC2: (cell type enhanced, 73.7 nCPM)
- PRADC1: (cell type enhanced, 256.5 nCPM)
- PRAME: (cell type enriched, 41.1 nCPM)
- PRAMEF1: (cell type enriched, 8.6 nCPM)
- PRAMEF14 (PRAME family member 14): (cell type enriched, 8.1 nCPM)
- PRC1: (cell type enhanced, 72.6 nCPM)
- PRDM11: (cell type enhanced, 85.2 nCPM)
- PRDM13 (PR/SET domain 13): (group enriched, 2.3 nCPM)
- PRDM14: (group enriched, 2.6 nCPM)
- PRDM6: (cell type enhanced, 39.3 nCPM)
- PRDM7: (cell type enriched, 63.6 nCPM)
- PRDM9: (cell type enriched, 72.7 nCPM)
- PRDX4: (cell type enhanced, 1561.4 nCPM)
- PRH1: (cell type enhanced, 2932.2 nCPM)
- PRH1-PRR4: (cell type enriched, 15.1 nCPM)
- PRICKLE3: (cell type enriched, 185.7 nCPM)
- PRIM1: (cell type enhanced, 165.1 nCPM)
- PRKAA1: (cell type enhanced, 707.5 nCPM)
- PRKACG: (cell type enriched, 119.7 nCPM)
- PRKAR2A: (cell type enriched, 1852.2 nCPM)
- PRKCZ: (group enriched, 1336.6 nCPM)
- PRKRA: (cell type enhanced, 456.3 nCPM)
- PRM1: (cell type enriched, 1088815.8 nCPM)
- PRM2: (cell type enriched, 867689.8 nCPM)
- PRM3: (cell type enriched, 5420.2 nCPM)
- PRMT2IP: (cell type enhanced, 144.8 nCPM)
- PROCA1: (cell type enriched, 12075.9 nCPM)
- PROKR1: (cell type enhanced, 3.0 nCPM)
- PRPH: (cell type enriched, 1452.4 nCPM)
- PRPS1L1: (cell type enriched, 276.7 nCPM)
- PRR19: (cell type enriched, 102.4 nCPM)
- PRR20G: (cell type enriched, 81.4 nCPM)
- PRR22: (cell type enriched, 174.0 nCPM)
- PRR23A: (group enriched, 29.7 nCPM)
- PRR23B: (cell type enriched, 7.7 nCPM)
- PRR23C: (cell type enriched, 4.5 nCPM)
- PRR23E: (cell type enriched, 1.5 nCPM)
- PRR30: (cell type enriched, 1334.0 nCPM)
- PRR35: (cell type enhanced, 5.2 nCPM)
- PRR9 (proline rich 9): (group enriched, 18.1 nCPM)
- PRRX1: (cell type enhanced, 486.3 nCPM)
- PRRX2: (cell type enhanced, 91.2 nCPM)
- PRSS21: (cell type enriched, 305.1 nCPM)
- PRSS37: (cell type enriched, 819.6 nCPM)
- PRSS38: (cell type enriched, 46.9 nCPM)
- PRSS41: (cell type enriched, 78.8 nCPM)
- PRSS51: (cell type enhanced, 11.2 nCPM)
- PRSS54: (cell type enriched, 674.7 nCPM)
- PRSS55: (cell type enriched, 174.1 nCPM)
- PRSS56: (group enriched, 36.8 nCPM)
- PRSS58: (cell type enriched, 749.5 nCPM)
- PRUNE1: (cell type enhanced, 99.1 nCPM)
- PSENEN (presenilin enhancer, gamma-secretase subunit): (group enriched, 469.2 nCPM)
- PSMA4: (cell type enhanced, 722.1 nCPM)
- PSMA8: (cell type enriched, 288.2 nCPM)
- PSMB11: (cell type enriched, 3.7 nCPM)
- PSMC3IP: (cell type enhanced, 110.0 nCPM)
- PSMC4: (cell type enhanced, 236.5 nCPM)
- PSMC5: (cell type enriched, 2133.5 nCPM)
- PSMD3: (cell type enhanced, 286.2 nCPM)
- PSMD4: (cell type enhanced, 534.5 nCPM)
- PSMD6: (cell type enhanced, 1259.5 nCPM)
- PSMD8: (cell type enhanced, 1824.8 nCPM)
- PSME3: (cell type enhanced, 301.4 nCPM)
- PSME3IP1: (cell type enhanced, 344.0 nCPM)
- PSMF1: (cell type enriched, 6955.3 nCPM)
- PSMG1: (cell type enriched, 1403.1 nCPM)
- PSMG2 (proteasome assembly chaperone 2): (cell type enhanced, 796.8 nCPM)
- PSORS1C1 (psoriasis susceptibility 1 candidate 1): (cell type enriched, 419.2 nCPM)
- PSPH: (cell type enhanced, 156.8 nCPM)
- PSPN (persephin): (cell type enriched, 55.8 nCPM)
- PSTK: (cell type enhanced, 87.6 nCPM)
- PTCH1 (patched 1): (group enriched, 423.0 nCPM)
- PTDSS2 (phosphatidylserine synthase 2): (cell type enriched, 255.3 nCPM)
- PTH2: (group enriched, 4.0 nCPM)
- PTK7 (protein tyrosine kinase 7 (inactive)): (cell type enhanced, 424.1 nCPM)
- PTOV1: (cell type enriched, 1068.1 nCPM)
- PTPMT1: (cell type enriched, 849.5 nCPM)
- PTPN20: (cell type enhanced, 71.8 nCPM)
- PTRH1: (cell type enhanced, 127.8 nCPM)
- PTTG1: (cell type enhanced, 1846.1 nCPM)
- PTTG1IP2: (cell type enriched, 52.2 nCPM)
- PURG (purine rich element binding protein G): (group enriched, 33.2 nCPM)
- PWWP2B: (cell type enhanced, 117.3 nCPM)
- PXT1 (peroxisomal testis enriched protein 1): (cell type enhanced, 21.3 nCPM)
- PXYLP1: (cell type enhanced, 288.2 nCPM)
- QARS1: (cell type enhanced, 913.0 nCPM)
- QRFPR: (cell type enhanced, 9.4 nCPM)
- QRICH2: (cell type enhanced, 52.9 nCPM)
- R3HCC1: (cell type enhanced, 177.8 nCPM)
- RAB11FIP4: (cell type enriched, 2009.6 nCPM)
- RAB1A: (cell type enhanced, 1610.3 nCPM)
- RAB21: (cell type enhanced, 1002.7 nCPM)
- RAB33B: (cell type enhanced, 94.1 nCPM)
- RAB36: (group enriched, 38.6 nCPM)
- RAB3IL1: (cell type enhanced, 191.2 nCPM)
- RAB3IP: (cell type enhanced, 475.1 nCPM)
- RAB5C: (cell type enriched, 67.1 nCPM)
- RAB6D: (cell type enhanced, 3.5 nCPM)
- RABAC1: (cell type enhanced, 1139.2 nCPM)
- RABIF: (cell type enriched, 5434.8 nCPM)
- RAC3: (cell type enhanced, 85.2 nCPM)
- RACGAP1: (cell type enhanced, 89.8 nCPM)
- RAD17: (cell type enhanced, 56.6 nCPM)
- RAD21: (cell type enhanced, 737.1 nCPM)
- RAD21L1: (cell type enriched, 201.8 nCPM)
- RAD23B: (cell type enhanced, 2069.5 nCPM)
- RAD51: (cell type enhanced, 57.4 nCPM)
- RAD51AP1: (cell type enhanced, 121.3 nCPM)
- RAD51AP2: (cell type enriched, 511.0 nCPM)
- RAD51C: (cell type enhanced, 164.8 nCPM)
- RAD51D: (cell type enriched, 168.5 nCPM)
- RAD9B (RAD9 checkpoint clamp component B): (cell type enriched, 189.9 nCPM)
- RAE1 (ribonucleic acid export 1): (cell type enhanced, 384.8 nCPM)
- RAI14: (cell type enhanced, 575.4 nCPM)
- RAMAC (RNA guanine-7 methyltransferase activating subunit): (cell type enhanced, 49.3 nCPM)
- RANBP1 (RAN binding protein 1): (cell type enhanced, 775.7 nCPM)
- RANBP3: (cell type enhanced, 146.1 nCPM)
- RANGAP1: (cell type enriched, 3236.3 nCPM)
- RANGRF: (cell type enriched, 2171.7 nCPM)
- RAPSN: (cell type enhanced, 21.9 nCPM)
- RARA: (cell type enhanced, 303.7 nCPM)
- RASL10B: (cell type enhanced, 57.3 nCPM)
- RASSF8: (cell type enhanced, 1047.8 nCPM)
- RBAK-RBAKDN: (group enriched, 37.9 nCPM)
- RBL2: (cell type enhanced, 539.5 nCPM)
- RBM44: (group enriched, 123.1 nCPM)
- RBM46: (group enriched, 134.3 nCPM)
- RBMXL2: (cell type enriched, 316.8 nCPM)
- RBMXL3: (cell type enriched, 26.1 nCPM)
- RBMY1E: (cell type enriched, 2.0 nCPM)
- RCC1: (cell type enriched, 1378.5 nCPM)
- RCN2: (cell type enhanced, 467.4 nCPM)
- RDH8: (group enriched, 61.3 nCPM)
- RDM1: (cell type enriched, 113.6 nCPM)
- REC114 (REC114 meiotic recombination protein): (group enriched, 347.9 nCPM)
- REC8: (cell type enhanced, 149.9 nCPM)
- RECQL4: (cell type enhanced, 32.4 nCPM)
- REEP6 (receptor accessory protein 6): (cell type enriched, 5757.5 nCPM)
- REM2: (cell type enhanced, 38.2 nCPM)
- REN: (cell type enhanced, 58.5 nCPM)
- RER1: (cell type enhanced, 653.0 nCPM)
- RESP18: (cell type enriched, 56.1 nCPM)
- RETREG1: (cell type enhanced, 1220.6 nCPM)
- RETREG2: (cell type enhanced, 305.7 nCPM)
- REXO1: (cell type enriched, 314.2 nCPM)
- REXO4: (cell type enriched, 69.4 nCPM)
- REXO5: (group enriched, 1453.5 nCPM)
- RFC4: (cell type enhanced, 99.1 nCPM)
- RFFL: (cell type enhanced, 151.6 nCPM)
- RFLNA: (cell type enhanced, 89.6 nCPM)
- RFPL1 (ret finger protein like 1): (group enriched, 10.4 nCPM)
- RFPL3: (group enriched, 9.1 nCPM)
- RFPL4A: (cell type enhanced, 2.9 nCPM)
- RFTN2: (group enriched, 550.4 nCPM)
- RFWD3: (cell type enhanced, 117.2 nCPM)
- RFX1: (cell type enhanced, 44.8 nCPM)
- RGPD1: (cell type enhanced, 32.7 nCPM)
- RGPD3: (cell type enhanced, 43.8 nCPM)
- RGPD4: (cell type enhanced, 20.5 nCPM)
- RGPD8: (cell type enhanced, 50.6 nCPM)
- RGS22: (cell type enriched, 2834.8 nCPM)
- RGSL1 (regulator of G protein signaling like 1): (cell type enriched, 178.5 nCPM)
- RHBDD2: (cell type enhanced, 530.6 nCPM)
- RHOXF1: (cell type enhanced, 150.9 nCPM)
- RHOXF2: (group enriched, 1.9 nCPM)
- RIBC1: (cell type enriched, 993.9 nCPM)
- RIBC2: (group enriched, 381.5 nCPM)
- RIIAD1: (cell type enhanced, 108.2 nCPM)
- RIMBP3C: (cell type enriched, 78.9 nCPM)
- RIMS3: (cell type enhanced, 60.4 nCPM)
- RIOX1: (cell type enhanced, 27.8 nCPM)
- RLN2: (cell type enhanced, 29.5 nCPM)
- RMDN2: (cell type enhanced, 255.0 nCPM)
- RMI2: (cell type enhanced, 280.3 nCPM)
- RMND5B: (group enriched, 753.9 nCPM)
- RMP24: (cell type enriched, 270.7 nCPM)
- RNASE11: (group enriched, 53.8 nCPM)
- RND2: (cell type enriched, 1019.4 nCPM)
- RNF113B: (cell type enriched, 202.7 nCPM)
- RNF114: (group enriched, 1601.8 nCPM)
- RNF125: (cell type enhanced, 120.9 nCPM)
- RNF126: (cell type enhanced, 284.6 nCPM)
- RNF133: (cell type enriched, 98.5 nCPM)
- RNF138: (cell type enriched, 7000.1 nCPM)
- RNF139: (cell type enriched, 1594.5 nCPM)
- RNF14: (cell type enhanced, 308.3 nCPM)
- RNF141: (group enriched, 1167.9 nCPM)
- RNF148 (ring finger protein 148): (cell type enriched, 8.7 nCPM)
- RNF151: (cell type enriched, 2667.3 nCPM)
- RNF168: (cell type enhanced, 734.9 nCPM)
- RNF17: (group enriched, 131.8 nCPM)
- RNF20: (cell type enhanced, 154.5 nCPM)
- RNF212: (cell type enhanced, 71.3 nCPM)
- RNF212B: (group enriched, 155.1 nCPM)
- RNF216: (cell type enhanced, 421.5 nCPM)
- RNF32: (cell type enriched, 780.3 nCPM)
- RNF34: (cell type enhanced, 257.8 nCPM)
- RNF38: (cell type enriched, 2377.2 nCPM)
- RNF44: (cell type enriched, 764.7 nCPM)
- RNF6: (cell type enhanced, 238.1 nCPM)
- RNF7: (cell type enhanced, 72.5 nCPM)
- RNFT1: (cell type enriched, 440.2 nCPM)
- RNFT2: (cell type enhanced, 98.4 nCPM)
- RO60: (cell type enhanced, 462.6 nCPM)
- ROPN1: (cell type enriched, 1412.0 nCPM)
- ROPN1B: (cell type enriched, 2378.1 nCPM)
- ROPN1L (rhophilin associated tail protein 1 like): (cell type enriched, 4288.1 nCPM)
- RPA2: (cell type enhanced, 224.9 nCPM)
- RPF1: (cell type enhanced, 197.3 nCPM)
- RPL10L: (cell type enriched, 892.1 nCPM)
- RPL17-C18orf32 (RPL17-C18orf32 readthrough): (cell type enhanced, 19.2 nCPM)
- RPL26L1: (cell type enhanced, 611.1 nCPM)
- RPL35: (cell type enhanced, 9439.9 nCPM)
- RPL39L: (cell type enriched, 1481.7 nCPM)
- RPP38: (cell type enhanced, 551.0 nCPM)
- RPRD1A: (cell type enhanced, 555.2 nCPM)
- RPS4Y2: (group enriched, 2.5 nCPM)
- RPS6KL1: (cell type enhanced, 34.6 nCPM)
- RPUSD3: (cell type enhanced, 177.1 nCPM)
- RRP1B: (group enriched, 583.7 nCPM)
- RSKR (ribosomal protein S6 kinase related): (cell type enhanced, 29.2 nCPM)
- RSPH10B: (cell type enriched, 236.3 nCPM)
- RSPH10B2: (group enriched, 113.0 nCPM)
- RSPH14: (group enriched, 415.5 nCPM)
- RSPH6A: (cell type enriched, 157.3 nCPM)
- RSPH9 (radial spoke head component 9): (group enriched, 256.8 nCPM)
- RSPO4: (cell type enhanced, 25.4 nCPM)
- RTKN2: (cell type enhanced, 496.3 nCPM)
- RTL6: (cell type enhanced, 41.3 nCPM)
- RTN4RL1: (cell type enriched, 1254.8 nCPM)
- RTN4RL2: (cell type enhanced, 19.3 nCPM)
- RTP1: (cell type enhanced, 7.8 nCPM)
- RTP2: (cell type enriched, 15.8 nCPM)
- RTRAF: (cell type enhanced, 1026.9 nCPM)
- RUMY1: (cell type enhanced, 49.7 nCPM)
- RUMY2: (cell type enhanced, 32.1 nCPM)
- RUMY3 (RUMY family member 3): (cell type enhanced, 6.8 nCPM)
- RUMY4: (cell type enhanced, 14.9 nCPM)
- RUNDC3A (RUN domain containing 3A): (cell type enhanced, 150.0 nCPM)
- RUVBL2 (RuvB like AAA ATPase 2): (cell type enriched, 1436.5 nCPM)
- RWDD2A (RWD domain containing 2A): (cell type enhanced, 128.8 nCPM)
- RXFP2 (relaxin family peptide receptor 2): (cell type enhanced, 8.0 nCPM)
- RXYLT1: (cell type enhanced, 190.8 nCPM)
- S1PR2: (cell type enriched, 111.5 nCPM)
- SAAL1: (cell type enhanced, 60.1 nCPM)
- SAC3D1: (cell type enhanced, 233.6 nCPM)
- SACK1C: (cell type enhanced, 15.2 nCPM)
- SACK1F: (cell type enhanced, 116.1 nCPM)
- SAGE1: (cell type enriched, 16.5 nCPM)
- SAMD13: (cell type enhanced, 54.5 nCPM)
- SAMD15: (group enriched, 190.3 nCPM)
- SAMD4A: (cell type enhanced, 3388.9 nCPM)
- SAP18 (Sin3A associated protein 18): (cell type enhanced, 1512.9 nCPM)
- SAR1B: (cell type enhanced, 438.1 nCPM)
- SARAF: (cell type enhanced, 1495.7 nCPM)
- SARS2: (cell type enhanced, 7.7 nCPM)
- SASS6: (cell type enhanced, 84.6 nCPM)
- SATL1: (cell type enhanced, 28.5 nCPM)
- SAXO1 (stabilizer of axonemal microtubules 1): (cell type enriched, 885.9 nCPM)
- SAXO2: (group enriched, 258.9 nCPM)
- SAXO3: (group enriched, 8.3 nCPM)
- SAXO4: (cell type enriched, 625.9 nCPM)
- SAXO5: (cell type enriched, 643.5 nCPM)
- SAYSD1: (cell type enriched, 427.7 nCPM)
- SBDS: (cell type enhanced, 2814.4 nCPM)
- SBK2: (group enriched, 8.6 nCPM)
- SBNO1: (cell type enhanced, 367.6 nCPM)
- SCAF1: (cell type enhanced, 174.8 nCPM)
- SCAND3: (cell type enhanced, 4.5 nCPM)
- SCCPDH: (cell type enriched, 2111.7 nCPM)
- SCGB2B2: (cell type enhanced, 178.8 nCPM)
- SCLY: (group enriched, 86.6 nCPM)
- SCML1: (cell type enhanced, 932.6 nCPM)
- SCML2: (cell type enhanced, 72.1 nCPM)
- SCML4: (cell type enhanced, 280.3 nCPM)
- SCN10A: (cell type enhanced, 4.6 nCPM)
- SCN11A (sodium voltage-gated channel alpha subunit 11): (cell type enhanced, 57.1 nCPM)
- SCNN1D: (cell type enhanced, 16.9 nCPM)
- SCOC: (cell type enhanced, 662.2 nCPM)
- SCP2D1: (cell type enriched, 1250.8 nCPM)
- SDC3 (syndecan 3): (cell type enhanced, 153.5 nCPM)
- SDHD: (cell type enhanced, 17.6 nCPM)
- SEBOX: (group enriched, 8.1 nCPM)
- SEC14L1: (cell type enhanced, 1361.1 nCPM)
- SECISBP2: (cell type enhanced, 697.8 nCPM)
- SEL1L2: (cell type enhanced, 240.7 nCPM)
- SELENOK: (cell type enhanced, 1531.1 nCPM)
- SELENOO: (cell type enhanced, 267.1 nCPM)
- SELENOV: (cell type enriched, 422.5 nCPM)
- SEMA3D: (cell type enhanced, 213.3 nCPM)
- SEMG2: (cell type enhanced, 5.2 nCPM)
- SENP1: (cell type enhanced, 119.5 nCPM)
- SENP2: (cell type enhanced, 274.9 nCPM)
- SENP8 (SUMO peptidase family member, NEDD8 specific): (cell type enhanced, 450.3 nCPM)
- SEPTIN10: (cell type enhanced, 668.4 nCPM)
- SEPTIN12: (cell type enriched, 468.3 nCPM)
- SEPTIN3 (septin 3): (cell type enhanced, 46.7 nCPM)
- SEPTIN5: (cell type enhanced, 29.8 nCPM)
- SERAC1 (serine active site containing 1): (cell type enhanced, 162.4 nCPM)
- SERGEF: (cell type enhanced, 397.1 nCPM)
- SERINC3 (serine incorporator 3): (cell type enhanced, 970.1 nCPM)
- SERP2: (cell type enriched, 800.2 nCPM)
- SERPINA5: (cell type enhanced, 84.1 nCPM)
- SERPINB6 (serpin family B member 6): (cell type enhanced, 1570.5 nCPM)
- SESN3: (cell type enhanced, 825.6 nCPM)
- SETD4: (cell type enhanced, 114.6 nCPM)
- SETD9: (cell type enriched, 754.2 nCPM)
- SETSIP: (cell type enhanced, 1.9 nCPM)
- SF3A1: (cell type enhanced, 179.7 nCPM)
- SF3A2: (cell type enhanced, 155.4 nCPM)
- SFMBT1: (cell type enhanced, 208.5 nCPM)
- SFR1: (cell type enriched, 252.3 nCPM)
- SFXN3: (cell type enhanced, 275.1 nCPM)
- SGCA: (cell type enriched, 1094.4 nCPM)
- SGCB: (cell type enhanced, 300.1 nCPM)
- SGF29: (group enriched, 524.4 nCPM)
- SGO1: (cell type enhanced, 65.6 nCPM)
- SGO2 (shugoshin 2): (cell type enhanced, 327.9 nCPM)
- SH2D7 (SH2 domain containing 7): (group enriched, 393.2 nCPM)
- SH3GL3: (cell type enhanced, 2395.6 nCPM)
- SH3GLB1 (SH3 domain containing GRB2 like, endophilin B1): (cell type enhanced, 954.3 nCPM)
- SH3RF2 (SH3 domain containing ring finger 2): (cell type enriched, 13187.8 nCPM)
- SHARPIN: (cell type enriched, 2267.8 nCPM)
- SHBG (sex hormone binding globulin): (group enriched, 201.6 nCPM)
- SHCBP1L: (cell type enriched, 1240.4 nCPM)
- SHOX2: (cell type enriched, 128.6 nCPM)
- SIAH1: (group enriched, 286.6 nCPM)
- SIGLEC16: (group enriched, 18.5 nCPM)
- SIGLECL1: (cell type enriched, 140.6 nCPM)
- SINHCAF: (cell type enhanced, 158.7 nCPM)
- SIRPD: (cell type enriched, 520.9 nCPM)
- SIRPG: (group enriched, 61.3 nCPM)
- SIRT1: (cell type enhanced, 379.1 nCPM)
- SIRT4: (cell type enhanced, 42.1 nCPM)
- SKA3: (cell type enhanced, 29.7 nCPM)
- SKIDA1: (cell type enhanced, 26.2 nCPM)
- SKOR1: (cell type enhanced, 3.4 nCPM)
- SKOR2: (group enriched, 15.4 nCPM)
- SLAIN2: (cell type enhanced, 563.9 nCPM)
- SLAMF9: (group enriched, 63.7 nCPM)
- SLBP: (cell type enhanced, 382.6 nCPM)
- SLC10A6: (cell type enhanced, 322.4 nCPM)
- SLC15A5: (cell type enhanced, 13.5 nCPM)
- SLC16A1 (solute carrier family 16 member 1): (cell type enhanced, 57.6 nCPM)
- SLC1A6: (cell type enhanced, 115.6 nCPM)
- SLC22A14: (cell type enriched, 174.0 nCPM)
- SLC22A16: (cell type enhanced, 112.5 nCPM)
- SLC24A5: (cell type enhanced, 66.4 nCPM)
- SLC25A10: (cell type enhanced, 141.0 nCPM)
- SLC25A19 (solute carrier family 25 member 19): (cell type enhanced, 171.0 nCPM)
- SLC25A28: (cell type enriched, 686.0 nCPM)
- SLC25A31: (cell type enriched, 248.7 nCPM)
- SLC25A37: (cell type enhanced, 1652.1 nCPM)
- SLC25A39: (cell type enhanced, 1349.3 nCPM)
- SLC25A41 (solute carrier family 25 member 41): (cell type enriched, 280.3 nCPM)
- SLC25A44 (solute carrier family 25 member 44): (cell type enhanced, 164.3 nCPM)
- SLC25A46: (cell type enriched, 760.7 nCPM)
- SLC25A52: (cell type enriched, 163.6 nCPM)
- SLC26A8: (group enriched, 152.1 nCPM)
- SLC27A5: (group enriched, 807.7 nCPM)
- SLC2A14: (cell type enhanced, 103.0 nCPM)
- SLC2A5: (cell type enhanced, 158.2 nCPM)
- SLC2A7: (cell type enhanced, 3.9 nCPM)
- SLC2A8: (cell type enhanced, 582.2 nCPM)
- SLC30A3: (cell type enhanced, 75.2 nCPM)
- SLC33A1: (group enriched, 11.3 nCPM)
- SLC35A4: (cell type enhanced, 251.4 nCPM)
- SLC35A5: (cell type enriched, 287.0 nCPM)
- SLC35G3: (cell type enriched, 23.8 nCPM)
- SLC36A1: (cell type enhanced, 167.3 nCPM)
- SLC36A3: (cell type enriched, 225.5 nCPM)
- SLC38A6: (cell type enhanced, 221.0 nCPM)
- SLC38A7: (cell type enriched, 1386.6 nCPM)
- SLC38A9: (group enriched, 337.4 nCPM)
- SLC39A13: (cell type enriched, 1677.3 nCPM)
- SLC39A3: (cell type enhanced, 11.3 nCPM)
- SLC44A5: (cell type enhanced, 278.8 nCPM)
- SLC47A1: (cell type enhanced, 376.9 nCPM)
- SLC49A3: (cell type enhanced, 55.6 nCPM)
- SLC4A1AP: (cell type enhanced, 147.9 nCPM)
- SLC5A10: (cell type enhanced, 84.7 nCPM)
- SLC5A2: (group enriched, 262.5 nCPM)
- SLC67A1: (group enriched, 684.6 nCPM)
- SLC6A16: (cell type enhanced, 252.0 nCPM)
- SLC6A2 (solute carrier family 6 member 2): (cell type enhanced, 16.2 nCPM)
- SLC6A5: (group enriched, 114.0 nCPM)
- SLC7A3: (cell type enhanced, 8.3 nCPM)
- SLC9A5: (cell type enhanced, 43.8 nCPM)
- SLC9B1: (cell type enriched, 507.4 nCPM)
- SLCO6A1: (cell type enriched, 379.1 nCPM)
- SLF1: (cell type enhanced, 222.8 nCPM)
- SLFNL1: (cell type enriched, 1283.5 nCPM)
- SLIT1: (cell type enhanced, 104.8 nCPM)
- SMAD1: (cell type enhanced, 304.3 nCPM)
- SMC1B: (cell type enriched, 1348.9 nCPM)
- SMC3: (cell type enriched, 1402.2 nCPM)
- SMCO2: (cell type enhanced, 15.2 nCPM)
- SMCO4: (cell type enhanced, 253.4 nCPM)
- SMCP: (cell type enriched, 24930.0 nCPM)
- SMG9: (cell type enriched, 584.7 nCPM)
- SMIM2: (cell type enriched, 52.9 nCPM)
- SMIM21: (cell type enriched, 76.9 nCPM)
- SMIM23: (cell type enriched, 441.4 nCPM)
- SMIM42: (cell type enriched, 57.0 nCPM)
- SMIM45: (group enriched, 17.2 nCPM)
- SMIM47: (cell type enriched, 10828.6 nCPM)
- SMIM7: (cell type enhanced, 44.2 nCPM)
- SMIM9: (cell type enriched, 28.4 nCPM)
- SMKR1: (cell type enriched, 10428.6 nCPM)
- SMN1: (cell type enhanced, 17.0 nCPM)
- SMN2: (cell type enhanced, 13.7 nCPM)
- SMPD1: (cell type enhanced, 365.5 nCPM)
- SMPD2: (cell type enriched, 566.5 nCPM)
- SNAI3: (cell type enhanced, 47.4 nCPM)
- SNAP29: (cell type enhanced, 489.1 nCPM)
- SNAP47: (cell type enhanced, 141.8 nCPM)
- SNAPC3: (cell type enhanced, 402.4 nCPM)
- SNAPC5: (cell type enhanced, 142.9 nCPM)
- SNF8: (cell type enhanced, 480.9 nCPM)
- SNRPA1: (cell type enhanced, 323.0 nCPM)
- SNRPC: (cell type enhanced, 737.0 nCPM)
- SNRPD2: (cell type enhanced, 1768.5 nCPM)
- SNU13: (cell type enhanced, 1304.1 nCPM)
- SNUPN: (cell type enhanced, 90.1 nCPM)
- SNX13: (cell type enhanced, 475.5 nCPM)
- SNX16: (group enriched, 219.9 nCPM)
- SNX31: (cell type enhanced, 132.3 nCPM)
- SNX8: (cell type enhanced, 485.5 nCPM)
- SOCS7: (cell type enriched, 569.4 nCPM)
- SOFU1: (cell type enriched, 10.8 nCPM)
- SOHLH1: (group enriched, 110.8 nCPM)
- SOHLH2: (group enriched, 125.3 nCPM)
- SORBS3: (cell type enriched, 931.3 nCPM)
- SOSTDC1: (cell type enriched, 21.6 nCPM)
- SOX18: (group enriched, 78.0 nCPM)
- SOX30: (cell type enriched, 431.9 nCPM)
- SPA17: (cell type enriched, 3590.4 nCPM)
- SPACA1 (sperm acrosome associated 1): (cell type enriched, 1083.0 nCPM)
- SPACA3 (sperm acrosome associated 3): (cell type enriched, 1520.6 nCPM)
- SPACA4: (cell type enriched, 1273.7 nCPM)
- SPACA7: (cell type enriched, 1322.6 nCPM)
- SPACA9: (cell type enriched, 2904.4 nCPM)
- SPACDR: (cell type enriched, 556.4 nCPM)
- SPAG17: (group enriched, 648.3 nCPM)
- SPAG4: (group enriched, 216.4 nCPM)
- SPAG5: (cell type enriched, 164.0 nCPM)
- SPAG6: (group enriched, 801.2 nCPM)
- SPAG8: (group enriched, 137.8 nCPM)
- SPAM1: (cell type enriched, 352.3 nCPM)
- SPANXB1: (cell type enriched, 2940.3 nCPM)
- SPANXC: (cell type enriched, 2256.5 nCPM)
- SPANXD: (cell type enriched, 2100.7 nCPM)
- SPANXN1: (cell type enriched, 9.3 nCPM)
- SPANXN2: (cell type enriched, 160.7 nCPM)
- SPANXN3: (cell type enriched, 475.6 nCPM)
- SPANXN4: (cell type enriched, 366.3 nCPM)
- SPANXN5: (cell type enriched, 347.1 nCPM)
- SPATA12: (cell type enriched, 1849.0 nCPM)
- SPATA16: (cell type enriched, 592.3 nCPM)
- SPATA17: (group enriched, 1029.0 nCPM)
- SPATA18: (cell type enriched, 3633.7 nCPM)
- SPATA19: (cell type enriched, 3139.9 nCPM)
- SPATA2: (cell type enhanced, 94.7 nCPM)
- SPATA20: (cell type enriched, 2405.3 nCPM)
- SPATA21: (group enriched, 109.3 nCPM)
- SPATA22: (cell type enriched, 996.0 nCPM)
- SPATA24: (cell type enriched, 3994.5 nCPM)
- SPATA25: (cell type enriched, 369.6 nCPM)
- SPATA3: (cell type enriched, 10406.2 nCPM)
- SPATA31A1 (SPATA31 subfamily A member 1): (cell type enriched, 15.7 nCPM)
- SPATA31C1: (cell type enriched, 46.5 nCPM)
- SPATA31C2: (cell type enriched, 34.8 nCPM)
- SPATA31D1: (cell type enriched, 1.0 nCPM)
- SPATA31D3: (cell type enriched, 38.9 nCPM)
- SPATA31D4: (cell type enriched, 34.6 nCPM)
- SPATA31E1: (cell type enriched, 66.5 nCPM)
- SPATA31F1: (cell type enriched, 170.8 nCPM)
- SPATA31F3: (cell type enriched, 634.6 nCPM)
- SPATA31G1: (cell type enhanced, 128.6 nCPM)
- SPATA31H1: (cell type enriched, 476.0 nCPM)
- SPATA32: (cell type enriched, 1395.9 nCPM)
- SPATA33: (cell type enriched, 5815.3 nCPM)
- SPATA4: (cell type enriched, 1446.1 nCPM)
- SPATA45: (cell type enriched, 186.8 nCPM)
- SPATA46 (spermatogenesis associated 46): (cell type enriched, 819.2 nCPM)
- SPATA6: (cell type enriched, 6642.1 nCPM)
- SPATA7: (cell type enriched, 1636.5 nCPM)
- SPATA9: (cell type enriched, 730.2 nCPM)
- SPATC1 (spermatogenesis and centriole associated 1): (group enriched, 674.4 nCPM)
- SPATC1L: (cell type enhanced, 5.6 nCPM)
- SPATS1 (spermatogenesis associated serine rich 1): (group enriched, 25.5 nCPM)
- SPCS1 (signal peptidase complex subunit 1): (cell type enhanced, 2009.5 nCPM)
- SPDL1: (cell type enhanced, 132.9 nCPM)
- SPDYA: (cell type enhanced, 497.4 nCPM)
- SPDYC: (cell type enhanced, 17.9 nCPM)
- SPDYE1 (speedy/RINGO cell cycle regulator family member E1): (cell type enhanced, 82.4 nCPM)
- SPDYE18: (cell type enhanced, 62.1 nCPM)
- SPDYE4: (cell type enriched, 61.4 nCPM)
- SPDYE6: (cell type enhanced, 30.3 nCPM)
- SPEGNB: (cell type enhanced, 8.6 nCPM)
- SPEM1: (cell type enriched, 3332.3 nCPM)
- SPEM2: (cell type enriched, 1042.3 nCPM)
- SPESP1-NOX5 (SPESP1-NOX5 readthrough): (cell type enhanced, 16.9 nCPM)
- SPIRE1: (cell type enhanced, 491.0 nCPM)
- SPMAP1: (cell type enriched, 228.2 nCPM)
- SPMAP2: (cell type enriched, 994.7 nCPM)
- SPMAP2L (sperm microtubule associated protein 2 like): (cell type enriched, 54.9 nCPM)
- SPMIP1: (cell type enriched, 430.2 nCPM)
- SPMIP10: (cell type enriched, 655.9 nCPM)
- SPMIP11: (cell type enriched, 391.6 nCPM)
- SPMIP2: (group enriched, 424.0 nCPM)
- SPMIP3 (sperm microtubule inner protein 3): (cell type enriched, 1633.4 nCPM)
- SPMIP4: (cell type enriched, 1448.0 nCPM)
- SPMIP5: (cell type enriched, 2527.3 nCPM)
- SPMIP6: (group enriched, 4568.5 nCPM)
- SPMIP7 (sperm microtubule inner protein 7): (cell type enriched, 87.1 nCPM)
- SPMIP8: (cell type enriched, 594.7 nCPM)
- SPMIP9: (cell type enriched, 4156.6 nCPM)
- SPO11: (cell type enriched, 108.7 nCPM)
- SPPL2B: (cell type enhanced, 168.4 nCPM)
- SPRR4: (cell type enriched, 119.6 nCPM)
- SPRYD7: (cell type enhanced, 283.1 nCPM)
- SPSB4: (cell type enhanced, 49.0 nCPM)
- SPZ1: (cell type enriched, 1348.4 nCPM)
- SRD5A2: (cell type enhanced, 96.6 nCPM)
- SREK1IP1: (cell type enhanced, 421.6 nCPM)
- SRP54: (cell type enriched, 1633.3 nCPM)
- SRPK1: (cell type enhanced, 890.5 nCPM)
- SRPK2: (group enriched, 3787.4 nCPM)
- SRR: (group enriched, 44.4 nCPM)
- SRRD: (cell type enhanced, 83.9 nCPM)
- SRRM5: (group enriched, 244.5 nCPM)
- SRRT: (cell type enriched, 449.6 nCPM)
- SRSF12 (serine and arginine rich splicing factor 12): (group enriched, 332.3 nCPM)
- SSMEM1: (cell type enriched, 471.7 nCPM)
- SSNA1: (cell type enhanced, 426.4 nCPM)
- SSTR4: (cell type enriched, 1.7 nCPM)
- SSU72: (cell type enhanced, 1130.7 nCPM)
- SSUH2: (group enriched, 140.5 nCPM)
- SSX1: (cell type enriched, 38.0 nCPM)
- SSX2IP: (cell type enhanced, 1688.0 nCPM)
- SSX3: (cell type enriched, 178.2 nCPM)
- SSX5: (cell type enriched, 5.2 nCPM)
- ST13: (cell type enhanced, 1444.5 nCPM)
- ST7L: (cell type enhanced, 529.6 nCPM)
- STARD10: (group enriched, 703.9 nCPM)
- STARD6: (cell type enriched, 445.1 nCPM)
- STIMATE: (cell type enhanced, 11.6 nCPM)
- STK11: (group enriched, 621.6 nCPM)
- STK31: (cell type enhanced, 306.5 nCPM)
- STK32B: (cell type enhanced, 244.2 nCPM)
- STK32C: (cell type enhanced, 304.9 nCPM)
- STK35: (cell type enhanced, 1510.5 nCPM)
- STKLD1: (cell type enriched, 65.9 nCPM)
- STMN1: (cell type enhanced, 3456.7 nCPM)
- STMP1: (cell type enhanced, 1997.6 nCPM)
- STPG1: (cell type enriched, 1128.3 nCPM)
- STPG3: (cell type enriched, 2287.3 nCPM)
- STPG4: (cell type enhanced, 64.1 nCPM)
- STRA8: (cell type enhanced, 20.9 nCPM)
- STRIP1: (cell type enhanced, 83.1 nCPM)
- STRIP2: (cell type enhanced, 213.7 nCPM)
- STX1B: (cell type enhanced, 23.9 nCPM)
- STX2 (syntaxin 2): (cell type enhanced, 145.9 nCPM)
- STX8: (group enriched, 1546.7 nCPM)
- STYX: (cell type enhanced, 147.6 nCPM)
- SUCLA2: (cell type enhanced, 485.9 nCPM)
- SUFU: (cell type enhanced, 259.2 nCPM)
- SUGP1: (cell type enhanced, 174.7 nCPM)
- SULT4A1: (cell type enhanced, 47.9 nCPM)
- SULT6B1: (cell type enriched, 41.0 nCPM)
- SUMO2: (cell type enhanced, 394.1 nCPM)
- SUN1: (cell type enhanced, 847.2 nCPM)
- SUN3 (Sad1 and UNC84 domain containing 3): (cell type enriched, 735.3 nCPM)
- SUN5: (cell type enriched, 780.2 nCPM)
- SUPT20H (SPT20 homolog, SAGA complex component): (cell type enhanced, 528.7 nCPM)
- SUPT20HL1: (cell type enriched, 6.4 nCPM)
- SUPT20HL2: (cell type enriched, 22.5 nCPM)
- SURF2: (cell type enriched, 1267.7 nCPM)
- SUSD5 (sushi domain containing 5): (cell type enhanced, 44.0 nCPM)
- SUV39H2: (cell type enriched, 477.2 nCPM)
- SVBP: (cell type enhanced, 207.3 nCPM)
- SVIP: (cell type enhanced, 1013.9 nCPM)
- SVOP: (cell type enhanced, 184.8 nCPM)
- SWI5: (cell type enriched, 1650.8 nCPM)
- SWT1: (cell type enhanced, 239.8 nCPM)
- SYCE1: (cell type enriched, 511.1 nCPM)
- SYCE2: (cell type enriched, 417.4 nCPM)
- SYCE3: (cell type enriched, 877.3 nCPM)
- SYCP1: (cell type enriched, 1365.5 nCPM)
- SYCP2: (cell type enhanced, 515.3 nCPM)
- SYCP3: (group enriched, 995.5 nCPM)
- SYNGR4: (cell type enriched, 197.9 nCPM)
- SYNJ2BP: (cell type enhanced, 1.8 nCPM)
- SYNJ2BP-COX16: (cell type enhanced, 2.6 nCPM)
- SYPL1: (cell type enhanced, 939.0 nCPM)
- SYT16: (cell type enhanced, 237.9 nCPM)
- SYT3: (cell type enhanced, 4.3 nCPM)
- SYT5: (cell type enhanced, 76.9 nCPM)
- SYT6: (cell type enhanced, 26.4 nCPM)
- TAAR2: (cell type enriched, 6.4 nCPM)
- TACC3: (cell type enhanced, 224.2 nCPM)
- TADA2A: (cell type enhanced, 52.4 nCPM)
- TADA2B: (cell type enhanced, 78.7 nCPM)
- TAF10: (cell type enhanced, 302.1 nCPM)
- TAF12: (cell type enhanced, 333.0 nCPM)
- TAF1L: (group enriched, 8.6 nCPM)
- TAF5: (cell type enhanced, 71.9 nCPM)
- TAF9: (cell type enhanced, 5.6 nCPM)
- TAFA3: (cell type enhanced, 26.2 nCPM)
- TAPT1: (cell type enhanced, 299.4 nCPM)
- TAS1R1: (cell type enhanced, 30.2 nCPM)
- TAS2R1: (cell type enriched, 56.9 nCPM)
- TBATA: (cell type enriched, 545.6 nCPM)
- TBC1D20: (cell type enhanced, 227.7 nCPM)
- TBC1D21: (cell type enriched, 1706.8 nCPM)
- TBC1D26: (group enriched, 2.3 nCPM)
- TBC1D28: (cell type enriched, 97.0 nCPM)
